Set: GUT MICROBIOTA (BACTERIAL TAXA)
Species: Homo sapiens
Database: Enrichr library GWAS Catalog 2025
Set type: genes mapped to variants associated with a trait
Resource: https://www.ebi.ac.uk/gwas

Genes (51):
- ZNRF3 (zinc and ring finger 3)
- CD180 (CD180 molecule)
- CNTN6 (contactin 6)
- SIPA1L3 (signal induced proliferation associated 1 like 3)
- PRMT8 (protein arginine methyltransferase 8)
- DLEC1 (DLEC1 cilia and flagella associated protein)
- ABCA13 (ATP binding cassette subfamily A member 13)
- SIX1 (SIX homeobox 1)
- TMEM252 (transmembrane protein 252)
- LYZL1 (lysozyme like 1)
- RAP2A (RAP2A, member of RAS oncogene family)
- SPRY4 (sprouty RTK signaling antagonist 4)
- FBLIM1 (filamin binding LIM protein 1)
- MMS22L (MMS22 like, DNA repair protein)
- SLC2A9 (solute carrier family 2 member 9)
- NAPG (NSF attachment protein gamma)
- AKAP3 (A-kinase anchoring protein 3)
- NSMCE1 (NSE1 component of SMC5/6 complex)
- CD6 (CD6 molecule)
- SHROOM3 (shroom family member 3)
- SLC35F4 (solute carrier family 35 member F4)
- PLEKHA5 (pleckstrin homology domain containing A5)
- BNIP2 (BCL2 interacting protein 2)
- SLC22A13 (solute carrier family 22 member 13)
- MAGI3 (membrane associated guanylate kinase, WW and PDZ domain containing 3)
- RAB38 (RAB38, member RAS oncogene family)
- ARMH4 (armadillo like helical domain containing 4)
- ACAA1 (acetyl-CoA acyltransferase 1)
- TMCO5A (transmembrane and coiled-coil domains 5A)
- SIX6 (SIX homeobox 6)
- SLC9A2 (solute carrier family 9 member A2)
- CD5 (CD5 molecule)
- NCAM1 (neural cell adhesion molecule 1)
- HS6ST1 (heparan sulfate 6-O-sulfotransferase 1)
- PTPN22 (protein tyrosine phosphatase non-receptor type 22)
- LINGO2 (leucine rich repeat and Ig domain containing 2)
- MYD88 (MYD88 innate immune signal transduction adaptor)
- OTOS (otospiralin)
- KDM8 (lysine demethylase 8 (putative))
- KRTAP8-1 (keratin associated protein 8-1)
- TGS1 (trimethylguanosine synthase 1)
- NRDE2 (NRDE-2, necessary for RNA interference, domain containing)
- VANGL1 (VANGL planar cell polarity protein 1)
- COL22A1 (collagen type XXII alpha 1 chain)
- GALNT8 (polypeptide N-acetylgalactosaminyltransferase 8)
- DRD5 (dopamine receptor D5)
- OXSR1 (oxidative stress responsive kinase 1)
- TOX3 (TOX high mobility group box family member 3)
- INKA2 (inka box actin regulator 2)
- FLNB (filamin B)
- NDUFA9 (NADH:ubiquinone oxidoreductase subunit A9)
